platelet formation
Homo sapiens, miEAA, miRPathDB GO Biological process mature

microRNAs (12):
hsa-miR-6885-5p, hsa-miR-328-5p, hsa-miR-135b-5p, hsa-miR-6795-5p, hsa-miR-193b-3p, hsa-miR-6887-5p, hsa-miR-7109-5p, hsa-miR-223-3p, hsa-miR-4472, hsa-miR-1294, hsa-miR-9-5p, hsa-miR-4447
